# pontocerebellar hypoplasia type 1B

Organism: Rattus norvegicus
Source: Rat Genome Database disease ontology annotations
Evidence codes: ISO sequence orthology

A severe pontocerebellar hypoplasia that is characterized by hypotonia, progressive microcephaly and developmental delay, has material basis in autosomal recessive inheritance of mutation in the EXOSC3 gene.

Genes annotated directly (7):
- Exosc3 (exosome component 3): ISO from OMIM; ISO from ClinVar PMID:16199547
- Rars2 (arginyl-tRNA synthetase 2, mitochondrial): ISO from ClinVar PMID:20635367
- Ampd2 (adenosine monophosphate deaminase 2): ISO from ClinVar PMID:23911318
- Tsen54 (tRNA splicing endonuclease subunit 54): ISO from ClinVar PMID:16470708; ISO from ClinVar PMID:17576681
- Tsen34 (tRNA splicing endonuclease subunit 34): ISO from ClinVar PMID:18414213
- Vrk1 (VRK serine/threonine kinase 1): ISO from ClinVar PMID:25741868
- Tsen2 (tRNA splicing endonuclease subunit 2): ISO from ClinVar PMID:18414213

Identifier: DOID:0060266
Synonyms: EXOSC3-RELATED CONDITION; PCH1B
Parent terms: is a autosomal recessive disease; is a pontocerebellar hypoplasia type 1
